# PLAG1 (PLAG1 zinc finger)

Organism: Homo sapiens
Source: ChEA3, ARCHS4 co-expression library
Content: the 300 genes whose expression follows the factor's most closely across public RNA-seq samples

Co-expressed genes (300):
XRCC2, POLD3, GLDC, SLC60A2P1, ARHGEF10, CPEB1, DNAJB5P1, FGF8, ZNF726, VDAC1P8, ZNF688, COG8, RPSAP48, NTNG1, SPATA17, EEF1A1P31, KCNS3, NOG, OSBPL6, HTATSF1P1, KAT7, CFAP251, NABP1, LYPD4, HS3ST1,
TTL, ZNF493, ZNF578, ARK2C, DPP6, DCX, HMGN1P14, PDZD7, SALL4, SRGAP1, ARHGEF26, FEM1A, RAB12, ADNP, SHOX, TTC17, RPS3AP46, SLITRK5, LHFPL6, RBM22P2, GFOD1, RNF122, ZNF557, KLLN, PLD5,
CNOT7, GPR27, KCNJ2, PCDHB1, TM9SF2, FAM124A, BPNT1, GDPGP1, FKBP9P1, SLC4A1, CNR2, BTBD7P1, MDM4, PLEKHA3, RPS6KA6, CNNM2, ZNF414, SCLY, RHD, DMAC2L, SPATA4, RIT1, EMX2, HNRNPA1P40, NOVA2,
MIX23, ZNF333, MARCKSL1P2, MYO10, SLC2A4, NMD3, DNMT3A, RGS16, NDUFAF7, MARVELD2, PDGFA, MYO15A, GPR35, MAS1, ATF6, RNF150, NEUROD2, FOXD2, LIPH, PGBD4, LRRC37A, FZD5, CASP2, IRF2BPL, MEMO1,
GCM1, HEPACAM, MGA, SULT1A1, CADM1, FCGR2A, MTHFD2P1, APOOL, TNFSF13B, ZNHIT1, RAD52, MMAB, ARID3A, ANK3, RHOXF2B, SLITRK4, SCYL3, NDUFV3, MIXL1, DPPA4, DNASE1, PCNX2, CEP43, GPLD1, LPIN3,
HNRNPA1P54, SLC25A45, LIN52, BACH2, PIAS2, ZC3H8, BCDIN3D, ZNG1C, PTGIR, CSF2RA, USP27X, NOP56, CICP27, VRK3, NEUROD1, NAALADL2, RNF152, NEK8, FAM184B, ZNF26, GMFB, MYADML, TMEM68, RPLP0P2, GJD2,
CRB1, SLITRK2, RAD54L2, HES7, SLC25A48, TNRC6B, EYA1, CCAR1, TAS2R15P, BTN3A2, BROX, PPIL6, CDKL1, MYO3B, PPARA, CRIPT, METTL2A, ZBTB8A, FANCD2, ACVR2A, ALG14, NUBPL, DAW1, RIC8B, LSM5,
CA5A, SCUBE1, GPR85, SENP5, METTL16, KCNJ3, RAB1B, AVL9, SUZ12P1, FBXL17, RPL7AP64, CCNI2, CACNA1A, SYT14, SCRG1, PRRT2, MAST4, TRIM13, TFAP4, MOGAT3, HNRNPH1P1, TTC28, ZNF462, GSTO2, TMTC3,
BAP1, USP8, STPG1, SDF4, RFC5, ZNF738, CCBE1, PTGR3, ZNF302, PAQR7, HOXA5, UPF1, U2AF2, CLDN11, ZNF891, PPP1R9B, MFAP2, ZNF320, GANC, NOCT, ZNG1E, EXOSC6, AFMID, GNB2, ZSWIM1,
SENP2, EIF4A2, CHST6, PDE11A, DR1, NUCB1, CNTLN, SLC30A7, ZNF99, DCUN1D3, SETP5, RPL32P3, WIPF3, COA8, FADS3, CEP41, MINK1, UTP6, DHX33, TSLIG1, ISY1-RAB43, GNL3, UBAP2, EIF4G1, MED19,
TRIM72, MARVELD3, PTPA, AKT1, HACD3, LCMT2, GTF2H5, ZNF397, YIPF4, RPL12P38, SEC61A1, MORC2, GANAB, TRIML2, RAB35, MAGED4, YY1, APH1A, B3GAT2, HYCC2, DAAM1, SKIDA1, IGHD1-1, IGHD1-14, IGHD1-20,
IGHD1-26, IGHD1-7, IGHD1OR15-1A, IGHD1OR15-1B, IGHD2-21, IGHD4-11, IGHD4-17, IGHD4-23, IGHD4-4, IGHD4OR15-4A, IGHD4OR15-4B, IGHD5-12, IGHD5-18, IGHD5-24, IGHD5-5, IGHD5OR15-5A, IGHD5OR15-5B, IGHD6-13, IGHD6-19, IGHD6-25, IGHD6-6, IGHD7-27, IGHVIII-22-2, TRBD1, TRDD1
